spondyloepimetaphyseal dysplasia with joint laxity type 3
Homo sapiens, Rat Genome Database disease ontology annotations

A spondyloepimetaphyseal dysplasia with joint laxity characterized by multiple joint dislocations at birth, severe joint laxity, scoliosis, gracile metacarpals and metatarsals, delayed bone age, and poorly ossified carpal and tarsal bones that has material basis in homozygous or compound heterozygous mutation in the EXOC6B gene on chromosome 2p13.2.

Identifier: DOID:0112200
Synonyms: EXOC6B-RELATED CONDITION; SEMDJL3
Parent terms: is a autosomal recessive disease; is a spondyloepimetaphyseal dysplasia with joint laxity
Evidence codes: IAGP association of genotype and phenotype

Genes annotated directly (1):
- EXOC6B (exocyst complex component 6B): IAGP from ClinVar; IAGP from OMIM; IAGP from ClinVar PMID:25741868; 1 more
